Organism: Caenorhabditis elegans
Source: WormEnrichr library GO Molecular Function 2018
Set type: genes annotated to a Gene Ontology molecular function

Genes (44):
- abch-1 (ABC transporter domain-containing protein)
- abcx-1 (ABC transporter family G domain-containing protein)
- abt-1 (ABC transporter domain-containing protein)
- abt-2 (ABC transporter domain-containing protein)
- abt-4 (ABC transporter domain-containing protein)
- abt-5 (ABC transporter domain-containing protein)
- abt-6 (pseudo)
- ced-7 (ABC transporter ced-7;ABC transporter domain-containing protein)
- cft-1 (Cystic Fibrosis Transmembrane conductance regulator homolog)
- F32B4.2 (Peroxisome biogenesis protein 3-2-like)
- haf-1 (HAlF transporter (PGP related))
- haf-2 (ABC-type antigen peptide transporter)
- haf-3 (ABC transmembrane type-1 domain-containing protein)
- haf-4 (ABC-type antigen peptide transporter)
- haf-6 (ABC transporter ATP-binding protein;Mitochondrial potassium channel ATP-binding subunit)
- haf-7 (HAlF transporter (PGP related))
- haf-8 (HAlF transporter (PGP related))
- haf-9 (ABC-type antigen peptide transporter)
- mrp-1 (ABC-type glutathione-S-conjugate transporter)
- mrp-2 (ABC-type glutathione-S-conjugate transporter)
- mrp-3 (ABC transmembrane type-1 domain-containing protein)
- mrp-4 (Multidrug resistance-associated protein 1)
- mrp-5 (Multidrug resistance-associated protein 5)
- mrp-6 (Multidrug resistance-associated protein lethal(2)03659)
- mrp-7 (Multidrug resistance protein mrp-7)
- mrp-8 (Multidrug resistance-associated protein 1)
- pgp-10 (P-GlycoProtein related)
- pgp-11 (P-GlycoProtein related)
- pgp-12 (P-GlycoProtein related)
- pgp-13 (P-GlycoProtein related)
- pgp-14 (P-glycoprotein 14)
- pgp-3 (Multidrug resistance protein pgp-3)
- pgp-4 (P-GlycoProtein related)
- sec-61.B (Protein transport protein Sec61 subunit beta)
- sec-61.G (Protein transport protein Sec61 subunit gamma)
- tomm-20 (Mitochondrial import receptor subunit TOM20 homolog)
- wht-1 (ABC transporter ATP-binding protein/permease wht-1)
- wht-2 (ABC transporter domain-containing protein)
- wht-3 (ABC transporter ATP-binding protein/permease wht-3;ABC transporter domain-containing protein)
- wht-4 (ABC transporter domain-containing protein)
- wht-5 (ABC transporter domain-containing protein)
- wht-6 (ABC transporter domain-containing protein)
- wht-7 (ABC transporter domain-containing protein)
- wht-8 (ABC transporter domain-containing protein)

Gene list: P-P-bond-hydrolysis-driven transmembrane transporter activity (GO:0015405)
